# ZNF596 (zinc finger protein 596)

Organism: Homo sapiens
Source: ChEA3 tissue library, endocrine glands
Content: genes co-expressed with the factor in samples of this tissue

Co-expressed genes (300):
TPTE2P2, RP11-69H7.2, SYNJ2BP-COX16, NINJ2, RFX4, AC145141.1, PMCHL2, RP11-220D10.1, KRTAP9-6, CTD-2179L22.1, RP11-557J10.3, RP1-278E11.3, ARHGAP42P4, HBZ, PA2G4P2, AC068137.13, CTD-2576F9.1, UBBP1, R3HDM4, AP000936.1, RP11-748H22.1, AC138744.2, HMGN2P7, SOCS5P4, FGF4,
RP11-577N1.2, FLJ42102, RP11-142L4.3, RP5-972B16.2, DBF4B, AC023491.2, C2CD4A, RPL10AP1, CSMD2, RSPH10B, RDH5, PRLHR, FTH1P2, SPINK1, HSPB9, MEI1, AC018738.2, SLC47A2, ADIPOR1, RPL10P1, TFPT, RP11-444E17.6, SLC5A10, RP3-449O17.1, RSPH10B2,
TENT5C, NACA4P, ARL6IP6, AC063976.7, CES3, MROH8, GAPDHP58, MTND6P22, RNASEH1, OGN, ACKR2, CATSPERH, ALAS2, RP11-214O14.1, ADCY10P1, RP5-827C21.1, RPS26P11, FTH1P12, TMEM236, FYB2, ARHGAP4, SNX29P2, FAM186A, PNKD, TAL1,
INHBE, CYP3A4, ZNF846, DET1, MRPL54, RASSF9, RP11-25I15.1, HBD, EPM2A, EFCAB3, COQ5, STYX, ERCC1, ZC3HC1, TAFA5, CABYR, CDKN2D, WNT7A, AC107983.4, TMEM70, RP11-74M13.4, IL21R, TDRD3, MDS2, TDP2,
ZCCHC3, HBQ1, CDPF1, DPY19L1P1, B4GALT3, DBF4, NR1H4, MYCBP, ZNF585A, BMS1P1, RP11-644F5.10, NCAM1, HEXIM1, PRR5, RUNDC3A, PRR23C, CHFR, CTC-454I21.3, RPS20P22, RAB38, ELP6, MTSS2, LY9, SURF2, MAST1,
RPL7AP30, BCLAF3, RNASE10, ZFPL1, TMSB15B, ZNF99, BNIP3L, ASB11, KIAA1191, CEACAM8, PDZK1IP1, ADAM29, ZNF470, SERHL2, ZNF669, ALPP, PCDHB2, RAB40C, SLC4A1, POM121L7P, RPL23P11, LAMTOR5, GPR146, ASB9, SIAH1,
MKRN1, HES2, SLC25A37, IMMP1L, NUDCD2, MAGI2, C9orf78, RPS19BP1, NCBP3, RP11-507M3.1, IL5RA, MRPS14, PNMA2, SAV1, AB019441.29, TMEM209, MYCBPAP, ABI1, RPS26P3, SAMTOR, CTD-2245F17.3, FMC1, NDUFA13, FIS1, DELEC1,
BTBD8, OMD, SUZ12P1, TSPAN7, TMEM205, AP1M1, RAB26, MEST, ZNF197, GRTP1, TMEM184A, ZNF100, RP11-438J1.1, GSPT1, IK, DYNLRB1, GOT1, RPL7AP8, TRIM58, ETF1P2, ARPIN, IPO5P1, TMEM135, MRPL30, RPS4XP22,
TANGO6, CA2, RWDD2B, RP11-368J21.3, HYKK, C9orf85, TTI2, TSPAN31, AIRIM, RP5-864K19.6, NUDT1, MROH7-TTC4, GABARAP, HOGA1, TYW2, ZNF224, CHTF8, TMEM78, AC110926.4, RP11-1305N21.3, TTC9C, RP11-848G14.2, MYLK3, MAGEB10, MLIP,
AGAP13P, STK17A, HBB, CD38, ZNF543, PDXDC2P, FGF8, CTC-260F20.3, ZNF343, AGAP4, SETDB2, DCAF12, ZNF519, PPP1R2P10, RANBP10, KIF5C, MUC20, PRICKLE1, NANOS1, ADPRS, NAPA, LRRC37A5P, FCAR, ETNK2, EMC3,
CFAP300, L1TD1, CDC34, SPDYE1, PNLIPRP1, ZNF233, ANOS2P, TAS2R12P, RP11-134K1.2, RPS3AP5, KLC2, KLHL30, POFUT1, ESRRAP2, OLA1P3, STPG2, TRGV4, CTSV, FRRS1, UBE2A, HUNK, RPL6P27, ANKRD40, TTF1, E2F4,
NANOG, FUT1, CHST9, RP11-104G3.2, RPL10P15, NWD1, RXYLT1, FRMD1, NFKBID, SELENBP1, AC009120.3, ZNF345, CSAD, APC, CYSTM1, NME1, FGF5, FAM133B, ROCK1, TTC23, AC104389.1, TSLIG3B, ZNF154, RBM4B, SMOX
